Gene set: regenerative
Species: Homo sapiens
Database: Harmonizome dataset GeneRIF Biological Term Annotations
Set type: biological term
Association: gene-biological term associations from literature-supported statements describing functions of genes
Measurement: association by literature curation

Genes (42):
CDKN2A, TGFB1, RASSF1, IGF1, FGFBP1, NES, HGF, SERPINB4, EDN2, KDR, NCAM1, GDF5, EGF, PAX7, DNM1, BRAF, TNF, NOTCH1, SMO, RBBP8, SPRED3, AFP, GPX1, BMP5, NOS1,
TPMT, LEP, FGF2, GATA3, BMP2, MIF, GHRH, NEFL, CAPN3, FIBP, FOLH1, IL7, DMBT1, TYMP, EFNB2, TP53, CXCR4
